# IRX6 (iroquois homeobox 6)

Organism: Homo sapiens
Source: ChEA3 tissue library, pancreas
Content: genes co-expressed with the factor in samples of this tissue

Co-expressed genes (300):
ABCD1P2 AC008072.1 FAM90A2P CT476828.21 CT476828.5 RP11-169L17.3 HLA-L RP11-402K9.1 ERVW-1 GALR1 RP11-726G1.1 SLCO1A2 ZNF646P1 RP11-104C4.2 AKR1B15 IGFL4 USP17L15 RP11-12A20.6 GOLGA8R FGF13 RP11-9J18.1 CCDC125 SPATA31E2P USP17L2 APOL4
OR7E94P CYB5R5 SFTPB DNAH11 AL023806.1 KLF8 KLRD1 PATE4 SLC14A2 TTC34 PPP1R26P2 CYP11B1 SPATA31A3 SHISA9 CECR7 GADL1 SLC6A10P DMRTC2 RP11-432M8.5 GRIN2B USP17L23 ANTXRL NEGR1 FOXD4L5 LMAN1L
NTRK3 KIAA2012 ZNF670-ZNF695 ROCK1P1 OR9G3P DLGAP2 SPATA31B1P CCDC144NL ABCA9 CDH8 USP6 TEX9 CAPS2 SHC4 SLC22A25 CPN2 RP11-822E23.6 KYNU CYB5R4 MYORG TTC24 CYP4A11 TPH2 RP11-114H7.2 RARRES2P7
CFAP92 SPATA31E1 ZAN ZKSCAN3 ANKRD20A19P POU2AF1 EPS15P1 CT476828.20 SLC29A4P2 ALG11 STK33 PRR20A PRR20B PRR20D PRR20E REXO1L6P KCNB1 AC136616.1 ZNF200 MYH13 SLC27A5 CHP2 TBC1D29P OR11A1 ACSM5P1
SULT1C5P RP13-580B18.2 COL20A1 TUBB8 PRR20C TOGARAM2 RGR RP5-1000K24.2 TCP10L3 PCSK5 MYCLP2 KATNAL2 INO80C DNM1P34 OR10U1P CH507-254M2.6 SLC2A5 ZC3H11D RP11-395L14.13 DUX4L34 WTIP FPGT-TNNI3K TBC1D3P5 B4GALNT2 HNRNPA1P54
RP11-455G16.1 SUCLG2P4 ADAD2 KCNV1 SPATA31A1 CICP11 PCDHA4 MGAT4C ADH4 RP5-1063M23.3 CHAT SPATA31D2P WDR89 KCNA1 TPCN2 RP11-332P22.2 ZNF562 ABCC11 CLUHP11 MTND2P20 UTS2B CMSS1 RDH16 BX004987.1 RP11-10O17.1
USP17L7 LRTM2 NOBOX SLC7A15P ZNF519 AC008132.13 AZGP1P1 DNM1P51 LECT2 BPIFA3 RP11-452D2.2 REXO1L1P RP11-124L9.2 LINC00680 HTRA4 FAM166AP6 MTRFR C4BPB ABCA6 GOLGA2P11 HELB NPAP1P4 CTCFL MAB21L4 AC105342.1
MED9 KCNT1 MPP4 GOLGA6L22 PRDM13 OLA1P3 OTOG SPATA31D5P NUP210P1 TTC7B DNAAF4 ACSM2A MCF2L2 C16orf78 SHANK1 LILRB5 AC009299.4 RP11-231I13.2 PES1P1 C12orf60 UBQLN3 CLUHP5 SMAD2 ABCB10P1 DNAJB8
SERPINA13P FAM47DP CYP2E1 RP11-548K12.5 TBC1D28 MRPS5 NOS2P3 GOLGA8F SIGLEC8 SIGLEC21P ZNF470 DYNAP CASP10 FAM169BP RP11-536C10.21 CETN1 ZIC4 PLA2G2F MYO5BP3 RPL3L TUBB8P5 LPA POLR1HASP HERC2P4 MED15P7
SPATA31D1 OR4A21P ANKLE1 GJA8 RP11-486O13.3 SMG1P7 CTD-2535P7.2 FP325317.1 SPATA31D3 PRAMENP RP11-307A17.2 MTCO1P9 PRDM7 TPD52L1 LRRTM4 PDZD9 KLK3 C12orf76 MOXD2P CICP8 C2CD3 ROPN1 AC136352.1 CFAP69 KIR3DX1
DUX4L45 TEKTL1 ORC6 OTOL1 CACNB4 PCARE CSPG4P12 OPN1MW3 CYP4A22 ACTRT1 RP11-1212A22.7 PRB4 RP11-989E6.11 RP11-74M13.4 BCRP3 GSTM2 MROH4P DUX4L26 SLC22A20P SPMIP8 ACE3P OR2T27 ACOT11 PATE2 KLHL33
BAGE2 OR14C36 ACBD7 ABCA13 SRRM4 KCNN2 CICP13 CYP2G2P EFCAB12 RCVRN UROC1 CLN5 C4orf50 RP11-21C4.5 DRC11L PPIP5K2 FTO RP11-407P18.1 TCAF2 CNGB1 TMC2 PLA2G4D MTO1 KRT71 SALL1P1
